Transcription factor: GRHL3 (grainyhead like transcription factor 3)
Species: Homo sapiens
Database: ChEA3 tissue library, brain
Content: genes co-expressed with the factor in samples of this tissue

Co-expressed genes (300):
OR1X1P, OR5D18, OR14K1, RP1-97D16.1, C20orf173, CTD-2193P3.1, SPATA31A6, FDPSP1, UBE2MP1, RP11-74E24.2, FOXR2, SLC2A3, RAB38, CLDN6, RP11-250H24.6, RP11-486O13.3, EPS8L2, CDH1, AC009945.4, KRTAP10-2, SPINT1, ESRP1, OR1AA1P, RP4-592A1.2, DSP,
VGLL1, CLDN7, KRT18, HMGB3P17, MFSD6L, RBBP8NL, TSPY2, RP11-665E10.5, ANO9, NBEAL2, TRIM51BP, STK26, PRSS8, ST14, RP11-17M15.4, WNT6, EPCAM, AP1M2, CIDEA, RP11-459D22.1, ITGB6, KRT8, TPM1, TNP1, CDH3,
VMP1, KDF1, CDX2, RP11-125A15.3, OR7E13P, PERP, AZGP1P1, CTB-60B18.23, KRT19, EDDM3B, COL17A1, PODXL, THEM7P, OVOL1, CDY3P, LRATD2, H2BC27P, TVP23C-CDRT4, FREM2, ANXA3, F11R, FCF1P8, RHOXF1P3, GRB7, VTCN1,
GABRP, HAPLN1, RP11-359H18.2, RP4-717M23.2, JHY, CDC42BPG, ACTC1, DSC2, RPL23AP93, GRHL2, MYL7, DSG2, LAD1, HSPG2, CYP2S1, PALLD, PKP3, AC066692.3, PTK7, BNC1, BCAM, SACK1B, TC2N, S100A11, SP6,
CH507-42P11.1, KANK4, YME1L1, LYPD6B, GDF6, ADAMTSL4, PRTG, RP1-8B22.2, EDDM3A, RHOXF1P1, ARHGEF34P, AC005351.1, GATA3, LAMA5, ADAMTS18, CTSV, AC002069.5, TBX3, RP11-318G8.2, RP11-12J10.3, RP13-210D15.8, OR52E6, LAMB1, HAND1, JUP,
ASCC3, CGB7, CTAGE8, ARHGEF5, AC007325.3, AC023491.1, BAMBI, GALNT3, CGN, RAB25, SEMA3D, TINAGL1, COLGALT1, RP11-678D18.1, FBN2, DAG1, PRR15, CYGB, FERMT1, SNRPBP1, ADAMTS7P3, TJP3, UGT3A2, RTP1, LAYN,
OR9A1P, LAMC1, CPZ, NFATC2, BLZF2P, TUFMP1, CNN2, HLA-W, MROH9, LIN28A, PTPRF, PKP2, ACTG2, AC069513.1, AC092568.1, NLRP7, L1TD1, CPVL, GATA6, SLC39A7, SACK1H, SLC7A5, KDELR1, SLCO2A1, RASGRP2,
AMOT, STXBP2, NECTIN2, F2RL1, SINHCAF, PRSS22, FOXC1, KRT18P68, VIT, RPS14P4, IGF2, CAPN1, CARD11, CRYBG2, KRT8P14, FLNB, DNMT3B, ARL4AP1, MYL9, SERPINH1, ZBED2, SLC27A6, SMARCE1, SMARCD2, TRIM71,
IRF6, YAP1, ISYNA1, ATP6V0A4, COL18A1, CDC50B, HPGD, OR7E14P, P2RY2, CLDN4, DRAM1, CTD-2135J3.4, ERBB2, BMP4, CST6, CETP, FSTL1, AHNAK, GCNT4, KRT8P45, LSR, LRP2, MYH9, ENPEP, ACTN1,
TMEM123, ERRFI1, TACSTD2, CTAGE4, EPHA2, KLRC4, APH1A, CCND3P1, FLVCR2, CCNG1, CLIC4, FOLR1, MTND2P16, MXRA5, MDK, VCL, CNOT7P1, CTC-209L16.1, CLDN3, FBRS, N4BP2L2, PPL, CLCA2, LCP1, PHLDB2,
GANAB, PTTG1P1, SRC, FBN3, RP11-359M6.2, WDR1, CALR, IL1R1, HNRNPA3P2, LTA4H, KCNG2, RBPMS2, ZNF444, CRYGEP, CDV3, SPINT2, TRIM51EP, RHOXF1P2, MFGE8, TEAD3, ECEL1P1, RP11-365D23.4, SDC4, DMKN, CRISP3,
TERF1P2, AC234582.1, LARGE2, CD2AP, ERVV-2, GREP1, FBLN1, TNPO3, SLC16A13, CRIP3, DYNLT2, CD40, EXT1, FLNA, ANO1, TAGLN, AC009133.22, MSX1, CH17-12M21.1, ACTN4, SERINC5, PIEZO1, RBMS1, TMED9, ARHGAP29
